# mitochondrial complex IV deficiency nuclear type 4

Organism: Mus musculus
Source: Alliance of Genome Resources disease annotations
Evidence codes: IEA electronic annotation

A COX deficiency, benign infantile mitochondrial myopathy that has material basis in homozygous or compound heterozygous mutation in the SCO1 gene on chromosome 17p13.1.

Associated genes (2):
- Sco2 (SCO2 cytochrome c oxidase assembly protein): implicated via orthology, IEA based on Scox (Dme)
- Sco1 (SCO1 cytochrome c oxidase assembly protein): implicated via orthology, IEA based on SCO1 (Hsa), Scox (Dme)

Identifier: DOID:0070493
Synonyms: MC4DN4; SCO1-RELATED CONDITION
Parent terms: is a autosomal recessive disease; is a COX deficiency, benign infantile mitochondrial myopathy
